Organism: Homo sapiens
Source: ChEA3 tissue library, circulatory
Content: genes co-expressed with the factor in samples of this tissue

Co-expressed genes (300):
ZBTB35, ZFP30, ZNF850, ZNF765, MRPS30, RALGAPA1, ZNF417, ANKRD36, ANKAR, ZNF736, BRAF, ZNF611, ZNF555, TMEM161B, KRIT1, SLC38A9, SIAH1, WHAMMP3, ZNF549, ZNF141, BCLAF3, ZFP82, ZNF451, MTO1, ZNF347,
MCTP2, CEP295, TBC1D31, ZNF813, CEP350, ALG11, RBM39, ZNF283, ZBTB24, PAXBP1, RELCH, SMIM18, PTPN3, CCDC66, DNAH14, CTD-2245F17.3, ZNF407, ZNF519, ZNF160, RBM15, ZNF225, RYKP1, FNIP1, GPATCH2L, GABPB2,
SETX, OGFRL1, CCDC7, ZNF675, METTL6, OTULIN, ZNF320, ZNF81, ZNF788P, SNX13, PPP2R2B, ZNF780A, ZNF644, NBEAL1, DENND1B, MORC3, ANKRD36C, FAM135A, DZIP3, SLC6A20, NDUFB4P1, RAPGEF6, PTPN4, ZNF252P, ERCC6L2,
TMEM67, USP34, TOGARAM1, ZNF197, ZNF615, ERBIN, ZNF37BP, SLC1A6, PTBP2, GOLGA2P5, THADA, C6orf163, ZNF546, EDRF1, CPLANE1, CPN2, FBXL4, ZNF28, INPP5B, RP11-526D8.11, BDP1, ZNF587B, PEX1, ZNF136, ZNF808,
RIF1, TRIM52, MED13, BSPRY, PALS2, PCBD2, RLF, HCAR1, GVQW1, NEK4, WAPL, USP15, CASP8, ARMC8, PRR4, MRPS17P1, KCTD18, ELF2, NCOA2, ANKRD44, PLGLB1, KIAA0586, BRWD1, POLR1HASP, GCC2,
TBL1XR1, MLH3, MALT1, KCNB1, ZNF638, CEP97, ZNF776, VPS13C, ZNF382, VCPIP1, RAB3IP, POLK, ZNF701, SMG1P4, CSPP1, NAB1, ZNF200, TYW5, RP11-455G16.1, ACAP1, SMAD2, ZNF134, INPP4A, RP11-252A24.2, RANBP17,
COA1, AGO3, LPO, DELEC1, TRAF6, ZNF621, RP3-472M2.2, CCNT2, ZNF44, TRAPPC6B, BARD1, KIF6, QRSL1P3, CECR7, OGA, ANGEL2, LCOR, XRN1, ZNF426, ZNF639, CRLF3, CHD9, ZZZ3, BIRC6, ZNF557,
OXNAD1, PTCD3, RICTOR, UBE3D, AFG2A, SPOPL, ZNF224, CTD-2554C21.2, MAPKAPK5, SMAD4, PRDM7, ZNF440, USP45, ARHGAP12, TBC1D32, CYP20A1, ZNF564, UBR1, ZNF529, IVNS1ABP, KIAA2012, MYSM1, SHPRH, AKAP9, SPN,
TUT4, ZNF148, ZNF875, ICA1L, HELZ, PPHLN1, RAX2, ZNF717, ANKRD18A, ZNF460, DST, FOXN2, USP24, ATP11B, ZRANB3, ZNF518A, VPS13A, SCAPER, ZNF264, ZNF558, HLA-L, ZNF329, RBAK, CTCFL, DMXL1,
FAM47E, ZNF562, GCFC2, CHML, ZNF585A, ZNF829, ZNF551, TSEN2, ZNF568, ZNF429, ZNF766, ZNF227, SPEF2, FBXO24, ZFYVE16, LINC00680, RCVRN, ZNF654, RDH16, C8orf34, RASEF, PPP5D1P, REV1, ZNF548, UNC13C,
BLTP1, WDR7, TPM3P9, SLC68A2P, SPG11, ZNF667, MOB3B, ACADSB, ASCC1, RORA, CLASP2, RGPD5, GNB5, ANKRD36B, CATSPERB, PTH2R, CYLD, ZNF83, SETD2, PLEKHH2, GK5, USP3, PTAR1, DOK6, PATL2,
ZNF761, MPHOSPH9, RGR, PAPOLG, SENP6, EPC2, ACSBG1, ZNF461, DOCK2, ALMS1, SCAI, EEF1AKMT2, SLF1, UBR2, AGTPBP1, TVP23C, GTF2H2, ZNF814, DDX50P1, FAM227A, ANKUB1, AFTPH, SLC15A2, ATG10, MIER3

Transcription factor: ZNF525 (zinc finger protein 525)
